# Fibroblast, Lung, Non-small Cell Lung Cancer

Organism: Homo sapiens
Source: CellMarker 2.0
Tissue: Lung
Condition: Non-small Cell Lung Cancer

Marker genes (3):
- ACTA2 (actin alpha 2, smooth muscle): experiment (PMID 34804043)
- COL1A2 (collagen type I alpha 2 chain): experiment (PMID 34804043)
- COL6A2 (collagen type VI alpha 2 chain): experiment (PMID 31591602)

Cell Ontology: CL:0000057
Papers: A clonal expression biomarker associates with lung cancer mortality. Nature medicine 2019 (PMID 31591602) | Single-Cell RNA Sequencing Reveals the Heterogeneity of Tumor-Associated Macrophage in Non-Small Cell Lung Cancer and Differences Between Sexes. Frontiers in immunology 2021 (PMID 34804043)
